Gene list: MP_ESOPHAGEAL_ATRESIA
Species: Mus musculus
Database: MSigDB 2026.2.Mm, Mammalian Phenotype Ontology
Description: congenital blockage or absence of the lumen of the esophagus
Exact source: MP:0003276

Members (7):
- Chuk (conserved helix-loop-helix ubiquitous kinase)
- Ift172 (intraflagellar transport 172)
- Nog (noggin)
- Pbx1 (pre B cell leukemia homeobox 1)
- Rab25 (RAB25, member RAS oncogene family)
- Ripk4 (receptor-interacting serine-threonine kinase 4)
- Sox2 (SRY (sex determining region Y)-box 2)
